Recurrent Brain Neoplasm
Homo sapiens, DisGeNET, curated associations

UMLS: C0750977
Class: Neoplastic Process

Associated genes (33):
- ALK (ALK receptor tyrosine kinase): score 0.30; CTD; 1 papers
- CCND1 (cyclin D1): score 0.30; CTD; 2 papers
- CDK4 (cyclin dependent kinase 4): score 0.30; CTD; 1 papers
- CDKN2A (cyclin dependent kinase inhibitor 2A): score 0.30; CTD; 2 papers
- CYP2C9 (cytochrome P450 family 2 subfamily C member 9): score 0.30; CTD; 1 papers
- DAPK1 (death associated protein kinase 1): score 0.30; CTD; 1 papers
- HRAS (HRas proto-oncogene, GTPase): score 0.30; CTD; 1 papers
- IL2 (interleukin 2): score 0.30; CTD; 1 papers
- ITGB2 (integrin subunit beta 2): score 0.30; CTD; 1 papers
- MGMT (O-6-methylguanine-DNA methyltransferase): score 0.30; CTD; 1 papers
- PCNA (proliferating cell nuclear antigen): score 0.30; CTD; 1 papers
- PON1 (paraoxonase 1): score 0.30; CTD; 1 papers
- PTCH1 (patched 1): score 0.30; CTD; 1 papers
- RELA (RELA proto-oncogene, NF-kB subunit): score 0.30; CTD; 1 papers
- S100B (S100 calcium binding protein B): score 0.30; CTD; 1 papers
- SMO (smoothened, frizzled class receptor): score 0.30; CTD; 1 papers
- SOD2 (superoxide dismutase 2): score 0.30; CTD; 1 papers
- SOX2 (SRY-box transcription factor 2): score 0.30; CTD; 1 papers
- SPP1 (secreted phosphoprotein 1): score 0.30; CTD; 1 papers
- TGFBR2 (transforming growth factor beta receptor 2): score 0.30; CTD; 1 papers
- TGM2 (transglutaminase 2): score 0.30; CTD; 1 papers
- VEGFA (vascular endothelial growth factor A): score 0.30; CTD; 1 papers
- IQGAP1 (IQ motif containing GTPase activating protein 1): score 0.30; CTD; 1 papers
- YAP1 (Yes1 associated transcriptional regulator): score 0.30; CTD; 1 papers
- IQGAP2 (IQ motif containing GTPase activating protein 2): score 0.30; CTD; 1 papers
- SIRT1 (sirtuin 1): score 0.30; CTD; 1 papers
- FJX1 (four-jointed box kinase 1): score 0.30; CTD; 1 papers
- EML4 (EMAP like 4): score 0.30; CTD; 1 papers
- DLL1 (delta like canonical Notch ligand 1): score 0.30; CTD; 1 papers
- DTX2 (deltex E3 ubiquitin ligase 2): score 0.30; CTD; 1 papers
- AMOT (angiomotin): score 0.30; CTD; 1 papers
- HES5 (hes family bHLH transcription factor 5): score 0.30; CTD; 1 papers
- NRARP (NOTCH regulated ankyrin repeat protein): score 0.30; CTD; 1 papers
